Organism: Homo sapiens
Source: Gene Ontology annotations
Aspect: biological process
Evidence codes: IDA direct assay; IEA electronic annotation

Genes annotated directly (1):
- XDH (xanthine dehydrogenase): involved in, IDA PMID:1619276; IEA

GO term: hypoxanthine catabolic process
The chemical reactions and pathways resulting in the breakdown of hypoxanthine, 6-hydroxy purine, an intermediate in the degradation of adenylate. Its ribonucleoside is known as inosine and its ribonucleotide as inosinate.
Identifier: GO:0009114
Synonyms: hypoxanthine breakdown; hypoxanthine catabolism; hypoxanthine degradation
Parent terms: is a purine nucleobase catabolic process; is a hypoxanthine metabolic process
